GO term: S-adenosyl-L-methionine transmembrane transporter activity
Species: Caenorhabditis elegans
Database: Gene Ontology annotations
Description: Enables the transfer of S-adenosylmethionine from one side of a membrane to the other. S-adenosylmethionine is S-(5'-adenosyl)-L-methionine, an important intermediate in one-carbon metabolism.
Identifier: GO:0000095
Synonyms: S-adenosyl methionine permease activity; S-adenosyl methionine transporter activity; S-adenosylmethionine permease activity; S-adenosylmethionine transmembrane transporter activity; SAM transmembrane transporter activity
Parent terms: is a sulfur compound transmembrane transporter activity
Aspect: molecular function
Evidence codes: IBA biological aspect of ancestor; IMP mutant phenotype

Genes annotated directly (1):
- slc-25A26 (Mitochondrial carrier protein PET8): enables, IMP PMID:38361361; IBA
